# mesangial cell development

Organism: Mus musculus
Source: Gene Ontology annotations
Aspect: biological process
Evidence codes: IMP mutant phenotype

The process whose specific outcome is the progression of a mesangial cell in the kidney over time, from its formation to the mature structure.

Genes annotated directly (1):
- Osr1 (odd-skipped related transcription factor 1): involved in, IMP PMID:18835385

Further genes annotated to more specific terms (5):
- Foxc2 (forkhead box C2)
- Pdgfb (platelet derived growth factor subunit B)
- Acta2 (actin alpha 2, smooth muscle, aorta)
- Notch1 (notch 1)
- Gpr4 (G protein-coupled receptor 4)

Identifier: GO:0072143
Parent terms: is a cell development; part of mesangial cell differentiation
Child terms with annotated genes: glomerular mesangial cell development (5)
